positive regulation of fatty acid biosynthetic process
Gallus gallus, Gene Ontology annotations

Any process that activates or increases the frequency, rate or extent of the chemical reactions and pathways resulting in the formation of fatty acids.

Identifier: GO:0045723
Synonyms: positive regulation of fatty acid anabolism; positive regulation of fatty acid biosynthesis; positive regulation of fatty acid formation; positive regulation of fatty acid synthesis; up regulation of fatty acid biosynthetic process; up-regulation of fatty acid biosynthetic process
Parent terms: is a regulation of fatty acid biosynthetic process; is a positive regulation of fatty acid metabolic process; is a positive regulation of lipid biosynthetic process
Regulates: positively regulates fatty acid biosynthetic process
Child terms with annotated genes: positive regulation of unsaturated fatty acid biosynthetic process (2)
Aspect: biological process
Evidence codes: IEA electronic annotation

Genes annotated directly: involved in, IEA (8):
- APOA4 (apolipoprotein A4)
- APOA5 (apolipoprotein A5)
- ELOVL5 (ELOVL fatty acid elongase 5)
- KAT2B (lysine acetyltransferase 2B)
- LPGAT1 (lysophosphatidylglycerol acyltransferase 1)
- MLXIPL (MLX interacting protein like)
- SIRT2 (sirtuin 2)
- SLC45A3 (solute carrier family 45 member 3)

Further genes annotated to more specific terms (2):
- CD74 (CD74 molecule)
- ABCD2 (ATP binding cassette subfamily D member 2)
